microRNA set: GO0047631 adp ribose diphosphatase activity
Species: Mus musculus
Database: miEAA, miRWalk GO mature

microRNAs (1):
- mmu-miR-425-5p
